Set: SAGA complex
Species: Homo sapiens
Database: Harmonizome dataset CM4AI U2OS Cell Map Protein Localization Assemblies
Description: A SAGA-type histone acetyltransferase complex that contains Spt8 (in budding yeast) or a homolog thereof; additional polypeptides include Spt group, consisting of Spt7, Spt3, and Spt20/Ada5, which interact with the TATA-binding protein (TBP); the Ada group, consisting of Ada1, Ada2, Ada3, Ada4/Gcn5, and Ada5/Spt20, which is functionally linked to the nucleosomal HAT activity; Tra1, an ATM/PI-3 kinase-related protein that targets DNA-bound activators for recruitment to promoters; the TBP-associated factor (TAF) proteins, consisting of Taf5, Taf6, Taf9, Taf10, and Taf12, which mediate nucleosomal HAT activity and are thought to help recruit the basal transcription machinery. (Gene Ontology, GO_0000124)
Set type: biological term
Association: protein-biological term associations from integrated AP-MS interactions and IF imaging
Measurement: association by data aggregation

Genes (10):
- ATXN7 (ataxin 7)
- ATXN7L1 (ataxin 7 like 1)
- ATXN7L2 (ataxin 7 like 2)
- MBIP (MAP3K12 binding inhibitory protein 1)
- SGF29 (SAGA complex associated factor 29)
- SUPT20H (SPT20 homolog, SAGA complex component)
- TADA1 (transcriptional adaptor 1)
- USP27X (ubiquitin specific peptidase 27 X-linked)
- USP51 (ubiquitin specific peptidase 51)
- ZZZ3 (zinc finger ZZ-type containing 3)
